Gene list: trim25
Organism: Homo sapiens
Source: Harmonizome dataset GeneRIF Biological Term Annotations
Set type: biological term
Association: gene-biological term associations from literature-supported statements describing functions of genes
Measurement: association by literature curation
tripartite motif containing 25. The protein encoded by this gene is a member of the tripartite motif (TRIM) family. The TRIM motif includes three zinc-binding domains, a RING, a B-box type 1 and a B-box type 2, and a coiled-coil region. The protein localizes to the cytoplasm. The presence of potential DNA-binding and dimerization-transactivation domains suggests that this protein may act as a transcription factor, similar to several other members of the TRIM family. Expression of the gene is upregulated in response to estrogen, and it is thought to mediate estrogen actions in breast cancer as a primary response gene. [provided by RefSeq, Jul 2008] (NCBI Entrez Gene Database, 7706)

Genes (8):
- AMFR (autocrine motility factor receptor)
- MAVS (mitochondrial antiviral signaling protein)
- RIGI (RNA sensor RIG-I)
- RNF125 (ring finger protein 125)
- RNF135 (ring finger protein 135)
- TRIM25 (tripartite motif containing 25)
- USP15 (ubiquitin specific peptidase 15)
- YWHAE (tyrosine 3-monooxygenase/tryptophan 5-monooxygenase activation protein epsilon)
